# MEF2A (myocyte enhancer factor 2A)

Organism: Homo sapiens
Source: ChEA3 tissue library, all tissues
Content: genes co-expressed with the factor in samples of this tissue

Co-expressed genes (300):
BMI1, NEBL, PLN, SMYD1, URAD, CTNNA3, MYOM1, TECRL, PPP1R12B, TRAV22, HSPB7, UNC45B, LDB3, TTN, RP11-415I12.2, ALPK2, MYL3, RYR2, PDLIM5, RHOQ, SVIL, ATP2A2, SLC41A1, POPDC2, MYOCD,
CMYA5, TNNC1, MYOZ2, CSRP3, CHRFAM7A, AC013461.1, ABLIM1, MYO18A, NRIP1, KCTD12, SYNPO, MYH7, JPH2, SYNPO2L, HIPK3, MFN2, DDX3X, CTSO, ACTN2, RP11-568G11.4, HRC, XIRP1, ALPK3, CKMT2, SMPX,
ARHGAP31, LMOD2, CASQ2, STYXL2, PDE4DIP, HHATL, MYZAP, OBSCN, PPP1R3A, RBM24, PALM2AKAP2, MYOM2, SRL, ADPRHL1, PKP2, FHOD3, FABP3, SPHKAP, AC003080.4, KIF13A, BLTP1, TOM1L2, CH17-472G23.4, FBXO40, CLIC5,
BTBD1, PDZD2, XPO4, MYL7, RP11-642E20.3, GPD1L, SLC8A1, KLF9, MYBPC3, NPY6RP, MLIP, TNS1, ANKH, CORO6, SCN5A, TXLNB, CCDC141, DMD, MEF2D, FYCO1, CCDC69, SLC25A4, MYH6, ASB2, UBR3,
WNK1, YPEL2, SORBS1, ANKRD1, PPTC7, TPCN1, MB, MYL4, CACNA1C, TBX20, PRKD3, PRKACA, TCAP, LAMA2, AKAP13, F8, MYO18B, TRIM54, TRDN, HSPB8, NPTN, ARL6IP5, DCAF6, FITM1, KLHL31,
DNASE1L1, MAP4, WDFY1, NEK7, OGDH, PRSS42P, CYBRD1, ANO6, FMNL3, RAPGEF1, POP1, FBN2, MTPN, SNTA1, TACC1, BHLHE41, PGM5, STRN, DDX17, POPDC1, GJA3, MACF1, MRPS30, CPT1B, LRRC14B,
HEATR5A, SMCO1, HSPB6, FILIP1, ZNF710, MYPN, MYOM3, ATP2B4, SYNE3, TNNT2, EHBP1L1, CSF1R, DUSP3, HOXB3, SAMD4A, XIRP2, SH3GLB1, ARHGAP10, SYNM, SPTBN1, LHFPL2, OGFRL1, TLN1, ADCY5, NFE2L1,
SORBS2, PLXDC2, VPS13D, PTP4A3, LRRC39, PRSS44P, SPEG, APOBEC2, MRAS, BPNT2, PALLD, CAST, GAS7, GSN, SGCG, BMAL1, SIRPA, PPP1R3C, PERM1, RYR1, NIBAN1, TSPAN9, PLEKHM2, TRIP12, MYO9B,
PPP2R5A, NRAP, LNPEP, HIVEP2, ZBTB47, SWAP70, H2AJ, DPYD, C10orf71, DENND3, NUDT4, PLPP7, TNNI3, ADAM10, PPP3R1, ZBTB22, SETD7, RPS6KA2, TNNI1, MBNL1, FBXO32, AK3, PICALM, LRRFIP2, PPP1R3B,
PEBP4, WI2-1896O14.1, HERC1, COX6A2, DENND5A, SLK, ABR, USP13, MED13L, TMEM127, LDLRAD4, SCN1B, AFF4, NPM1P11, SH3BGR, PRKAG2, NEXN, IDSP1, DES, KIF1C, TMOD1, KLHL38, SLCO2B1, S100A1, TEP1,
FXYD5, LYSMD4, BCL6, FHL1, SOS2, FHL2, SGCA, WDFY4, TFCP2, TENT2, CKM, KLF13, SOST, CALCOCO1, VWA8, NKX2-5, FXYD1, RAB5B, TNNI3K, CHRM2, MDFIC, PDLIM3, TLN2, UTRN, LRRC2,
PCNX1, IRAG2, LMO7, PLEKHA2, PPFIA4, SMARCA2, MYCBP2, ANXA6, DOCK4, UBE2E1, SLMAP, BMPR2, NIPSNAP3B, CASP8AP2, LRP1, BMP5, PADI2, ASB10, TGOLN2, KLHL41, PRKAR1A, PLCB2, ARRDC4, TRAPPC10, PER1
